Cell type: Myeloid-derived suppressor cells
Species: Homo sapiens
Database: PanglaoDB
Organ: Immune system
Germ layer: mesoderm

Canonical markers (2):
- S100A4 (S100 calcium binding protein A4)
- S100A9 (S100 calcium binding protein A9)

Other markers (13):
- FCGR3A (Fc gamma receptor IIIa)
- ICAM1 (intercellular adhesion molecule 1)
- CD33 (CD33 molecule)
- IL4R (interleukin 4 receptor)
- CEACAM8 (CEA cell adhesion molecule 8)
- CD80 (CD80 molecule)
- ITGAM (integrin subunit alpha M)
- CD1D (CD1d molecule)
- FUT4 (fucosyltransferase 4)
- CCR2 (C-C motif chemokine receptor 2)
- S100A8 (S100 calcium binding protein A8)
- ADGRE1 (adhesion G protein-coupled receptor E1)
- CXCR1 (C-X-C motif chemokine receptor 1)
